Transcription factor: Dmel\CG12155 (uncharacterized protein)
Species: Drosophila melanogaster
Database: TFLink, small- and large-scale evidence

Targets (50):
Asator, CG10286, CG12765-RA, CG17292, CG17327, CG31367-RA, CG31688, CG32782-RC, CG42724, CG43293, CG44194, CG4497, CG7386, CG7518, CG8079, CG9784, conv, Cyt-c1, D19A, D19B, fsd, Gprk2, gro, HmgZ, Klp64D,
koko-RF, l(3)psg2, mRpL41, mrt, Naus, nej, nsl1, Nup153, osp, Pex13, PNPase, prtp, Ptx1, Rab11, Rab11-RB, Rala, RpS3A, Sps1, Sxl, Tlk, tlk-RC, Vha100-2, Vti1b, zf30C, Zip71B
